DRC12 (Homo sapiens): relations recorded in curated interaction databases

DRC12 interacts with AIMP2 (IntAct/BioGRID) [PMID 32296183]; BFSP2 (IntAct/BioGRID) [PMID 32296183]; C19orf25 (IntAct/BioGRID) [PMID 32296183]; CDR2 (IntAct/BioGRID) [PMID 25416956, 32296183]; CDR2L (IntAct/BioGRID) [PMID 32296183]; DDIT3 (IntAct/BioGRID) [PMID 25416956]; DTNBP1 (IntAct/BioGRID) [PMID 25416956]; FAM124B (IntAct/BioGRID) [PMID 32296183]; GNMT (IntAct/BioGRID) [PMID 32296183]; GORASP2 (IntAct/BioGRID) [PMID 25416956, 29892012]; GUCD1 (IntAct/BioGRID) [PMID 32296183]; NECAB2 (IntAct/BioGRID) [PMID 25416956]; NUP62 (IntAct/BioGRID) [PMID 25416956]; PIN1 (IntAct/BioGRID) [PMID 32296183]; POLR2J (IntAct/BioGRID) [PMID 32296183]; PSMA1 (IntAct/BioGRID) [PMID 32296183]; SPG21 (IntAct/BioGRID) [PMID 32296183]; STX5 (IntAct/BioGRID) [PMID 32296183].